# bevacizumab

Organism: Homo sapiens
Source: Harmonizome dataset GeneRIF Biological Term Annotations
Set type: biological term
Association: gene-biological term associations from literature-supported statements describing functions of genes
Measurement: association by literature curation

Genes (30):
AGT, ANGPT2, ARMS2, BEST1, BRAF, CA9, CFH, CXCL12, CXCL8, EFEMP1, EGF, EGFR, EPHB4, ERBB2, EZH2, FCGR3A, FLT1, HTRA1, KRAS, MGMT, MTOR, NGF, PTEN, TIMP3, TNFSF10,
TP53, TYMS, VEGFA, VEGFD, VHL
